microRNA set: 20180025
Species: Sus scrofa
Database: miEAA, miRBase Pubmed precursor

microRNAs (84):
- ssc-mir-29a
- ssc-let-7c
- ssc-mir-30a
- ssc-mir-149
- ssc-mir-542
- ssc-mir-376a
- ssc-mir-450c
- ssc-mir-574
- ssc-mir-152
- ssc-mir-99a
- ssc-mir-199a-1
- ssc-mir-16-1
- ssc-mir-21
- ssc-mir-133a-2
- ssc-mir-130b
- ssc-mir-451
- ssc-mir-181a-1
- ssc-let-7a-1
- ssc-mir-15a
- ssc-mir-24-1
- ssc-let-7f-1
- ssc-let-7i
- ssc-mir-20a
- ssc-mir-369
- ssc-mir-19a
- ssc-mir-145
- ssc-mir-126
- ssc-mir-143
- ssc-mir-338
- ssc-let-7g
- ssc-let-7e
- ssc-mir-130a
- ssc-mir-345-1
- ssc-mir-23b
- ssc-mir-100
- ssc-mir-30e
- ssc-mir-191
- ssc-mir-22
- ssc-mir-199b
- ssc-mir-23a
- ssc-mir-27b
- ssc-mir-125a
- ssc-mir-103-1
- ssc-mir-378-2
- ssc-mir-92a-1
- ssc-mir-29c
- ssc-mir-181a-2
- ssc-mir-486-1
- ssc-mir-148a
- ssc-mir-128-1
- ssc-mir-34a
- ssc-mir-139
- ssc-mir-125b-2
- ssc-mir-497
- ssc-mir-29b-1
- ssc-mir-30c-1
- ssc-mir-15b
- ssc-mir-101-2
- ssc-mir-30b
- ssc-mir-758
- ssc-mir-103-2
- ssc-mir-19b-1
- ssc-mir-92a-2
- ssc-mir-27a
- ssc-mir-151
- ssc-mir-193a
- ssc-mir-1
- ssc-mir-299
- ssc-mir-424
- ssc-mir-378-1
- ssc-mir-16-2
- ssc-mir-339-1
- ssc-mir-500
- ssc-mir-17
- ssc-mir-133a-1
- ssc-mir-101-1
- ssc-mir-10b
- ssc-mir-199a-2
- ssc-mir-24-2
- ssc-mir-30c-2
- ssc-mir-885
- ssc-mir-18a
- ssc-mir-195
- ssc-mir-206
